Organism: Homo sapiens
Source: Probes & Drugs

Targets (4):
- CYP2D6 (cytochrome P450 family 2 subfamily D member 6 (gene/pseudogene)): biochemical pActivity 4.58
- CYP3A4 (cytochrome P450 family 3 subfamily A member 4): biochemical pActivity 4.57
- PLA2G7 (phospholipase A2 group VII): inhibitor; biochemical pActivity 9.96; drug target
- PLA2G1B (phospholipase A2 group IB): modulator

Compound: DARAPLADIB
